# complete cleft palate

Organism: Mus musculus
Source: Mouse Genome Informatics, Mammalian Phenotype annotations of single-gene genotypes

fissure of the palate that involves the full length of both the primary and secondary palates

Genes whose perturbation gives this phenotype (5):
- Fras1 (Fraser extracellular matrix complex subunit 1): Fras1<bfb>/Fras1<bfb> PMID:24143185
- Gsk3b (glycogen synthase kinase 3 beta): Gsk3b<tm1.2Ypc>/Gsk3b<tm1.2Ypc> PMID:20981831
- Spry2 (sprouty RTK signaling antagonist 2): Spry2<tm1.1Mrt>/Spry2<tm1.1Mrt> PMID:34423857
- Tgfb3 (transforming growth factor, beta 3): Tgfb3<tm1Doe>/Tgfb3<tm1Doe> PMID:7493021
- Zfhx4 (zinc finger homeodomain 4): Zfhx4<tm1.1Rnis>/Zfhx4<tm1.1Rnis> PMID:34732852

Identifier: MP:0021213
Parent terms: is a cleft palate
